Organism: Homo sapiens
Source: DisGeNET, all sources
Class: Sign or Symptom

Score below 0.1, mostly text-mined (43):
TP53, PRKAR1A, HPGDS, AKT1, ARAF, BST2, CD44, CDKN2A, CKB, CRYZ, NQO1, ENO1, ESAT, GNRH1, HMGB1, HSPA8, IAPP, IDH1, IDH2, KRT10, LDHB, LGALS3, LHCGR, MPO, MTRR,
NPHS1, CFP, PHB1, SDHB, SDHD, SLC1A3, SMARCB1, TPI1, XRCC1, ABCB11, DIRAS3, ADAMTS1, PGRMC1, SDS, FERMT1, MARVELD2, MIR126, H3P10

Disease: Spots on skin
UMLS: C0848332
